Organism: Homo sapiens
Source: Harmonizome dataset GeneRIF Biological Term Annotations
Set type: biological term
Association: gene-biological term associations from literature-supported statements describing functions of genes
Measurement: association by literature curation

Genes (36):
ANXA6, APP, BAK1, BAX, BCL2, BIK, BNIP1, CAMKK1, DAPK2, DNAH11, DNM1L, FIS1, GSK3B, HTT, MAPT, MARCHF5, MFF, MFN1, MFN2, MIEF1, MIEF2, OPA1, PINK1, PPP2R2B, PPP3CA,
PRKACA, PRKN, RAB11A, RAB11FIP1, RIPK1, SENP3, SH3GLB1, SOCS6, TP53, TRAP1, UTRN

Gene set: drp1
